# isocitrate dehydrogenase (NADP+) activity

Organism: Rattus norvegicus
Source: Gene Ontology annotations
Aspect: molecular function
Evidence codes: IBA biological aspect of ancestor; IDA direct assay; IEA electronic annotation; ISO sequence orthology; ISS sequence or structural similarity; TAS traceable author statement

Catalysis of the reaction: isocitrate + NADP+ = 2-oxoglutarate + CO2 + NADPH.

Genes annotated directly (2):
- Idh1 (isocitrate dehydrogenase (NADP(+)) 1): enables, IDA PMID:17447164; TAS PMID:8083215; IEA; ISS; 2 more
- Idh2 (isocitrate dehydrogenase (NADP(+)) 2): enables, IDA PMID:9354646; IEA; ISS; IBA; 1 more

Identifier: GO:0004450
Synonyms: isocitrate (NADP) dehydrogenase activity; isocitrate (nicotinamide adenine dinucleotide phosphate) dehydrogenase activity; isocitrate dehydrogenase (NADP) activity; isocitrate dehydrogenase (NADP-dependent) activity; isocitrate:NADP+ oxidoreductase (decarboxylating); NADP isocitric dehydrogenase activity
Parent terms: is a isocitrate dehydrogenase [NAD(P)+] activity
